Mannose-6-phosphate receptor (M6PR)
Therapeutic Target Database, successful target

Gene: M6PR
Synonyms: MPRD; MPR46; MPR 46; Cation-dependent mannose-6-phosphate receptor; CDMan-6-P receptor; CD-MPR; CD Man-6-P receptor; 46kDa mannose 6-phosphate receptor; 46 kDa mannose 6-phosphate receptor
Class: Mannose 6-phosphate receptor
Function: Lysosomal enzymes bearing phosphomannosyl residues bind specifically to mannose-6-phosphate receptors in the Golgi apparatus and the resulting receptor-ligand complex is transported to an acidic prelyosomal compartment where the low pH mediates the dissociation of the complex. Transport of phosphorylated lysosomal enzymes from the Golgi complex and the cell surface to lysosomes.

Drugs by highest clinical status
Approved: Alglucosidase alfa (binder)
Investigative: 1-3 Sugar Ring of Pentamannosyl 6-Phosphate (inhibitor); Alpha-D-Mannose-6-Phosphate (inhibitor)
